# pseudopodium membrane

Organism: Dictyostelium discoideum
Source: Gene Ontology annotations
Aspect: cellular component
Evidence codes: IDA direct assay

The portion of the plasma membrane surrounding a pseudopodium.

Genes annotated directly (1):
- myoE (class I myosin): located in, IDA (existence overlaps asexual reproduction) PMID:22296834

Identifier: GO:0031260
Parent terms: is a cell projection membrane; part of pseudopodium
